Fatty Acid Transmembrane Transport (GO:1902001)
Homo sapiens, Enrichr library GO Biological Process 2026

Set type: genes annotated to a Gene Ontology biological process
Resource: http://www.geneontology.org/

Genes (9):
- CD36 (CD36 molecule (CD36 blood group))
- CPT1A (carnitine palmitoyltransferase 1A)
- CPT1B (carnitine palmitoyltransferase 1B)
- CPT2 (carnitine palmitoyltransferase 2)
- SLC22A9 (solute carrier family 22 member 9)
- SLC25A20 (solute carrier family 25 member 20)
- SLC27A1 (solute carrier family 27 member 1)
- SLC2A1 (solute carrier family 2 member 1)
- THRSP (thyroid hormone responsive)
